Srgap3
Mus musculus, miEAA, miRTarBase mature

microRNAs (26):
mmu-miR-741-3p, mmu-miR-669m-3p, mmu-miR-669k-3p, mmu-miR-297b-3p, mmu-miR-5110, mmu-miR-466m-3p, mmu-miR-669h-3p, mmu-miR-669f-3p, mmu-miR-466f-3p, mmu-miR-466d-3p, mmu-miR-199a-5p, mmu-miR-466e-3p, mmu-miR-466d-5p, mmu-miR-297a-5p, mmu-miR-466i-5p, mmu-miR-466k, mmu-miR-466p-3p, mmu-let-7b-5p, mmu-miR-466l-5p, mmu-miR-1b-5p, mmu-miR-466o-3p, mmu-miR-466b-3p, mmu-miR-467g, mmu-miR-466a-3p, mmu-miR-466n-3p,
mmu-miR-466c-3p
